Organism: Aspergillus nidulans FGSC A4
Source: Gene Ontology annotations
Aspect: molecular function
Evidence codes: IBA biological aspect of ancestor

Genes annotated directly (1):
- ANIA_05449 (putative choline sulfatase): enables, IBA

Further genes annotated to more specific terms (5):
ANIA_06847, ANIA_07229, ANIA_07634, ANIA_08341, ANIA_11149

GO term: sulfuric ester hydrolase activity
Catalysis of the reaction: RSO-R' + H2O = RSOOH + R'H. This reaction is the hydrolysis of a sulfuric ester bond, an ester formed from sulfuric acid, O=SO(OH)2.
Identifier: GO:0008484
Synonyms: sulfatase activity; sulphuric ester hydrolase activity
Parent terms: is a hydrolase activity, acting on ester bonds
Child terms with annotated genes: arylsulfatase activity (5); N-acetylglucosamine-6-sulfatase activity (3)
